PD231296
Homo sapiens, Probes & Drugs

Targets (11):
- ALDH1A1 (aldehyde dehydrogenase 1 family member A1): biochemical pActivity 4.4
- ALOX12 (arachidonate 12-lipoxygenase, 12S type): biochemical pActivity 7.45
- ALPG (alkaline phosphatase, germ cell): biochemical pActivity 5.04
- HSD17B10 (hydroxysteroid 17-beta dehydrogenase 10): biochemical pActivity 4.6
- IMPA1 (inositol monophosphatase 1): biochemical pActivity 7.3
- KDM4E (lysine demethylase 4E): biochemical pActivity 4.55
- LMNA (lamin A/C): biochemical pActivity 4.45
- M18AAP: biochemical pActivity 5.67
- MAPT (microtubule associated protein tau): biochemical pActivity 4.5
- RORC (RAR related orphan receptor C): biochemical pActivity 4.7
- TP53 (tumor protein p53): biochemical pActivity 4.9
